# PMC2647614__F2

Organism: Homo sapiens
Source: Harmonizome dataset PFOCR Pathway Figure Associations 2024
Set type: pathway
Association: protein-pathway associations extracted from figures in published literature
Measurement: association by literature curation

Novel Insights into Lung Transplant Rejection by Microarray Analysis (Pathway Figure Optical Character Recognition, )

Genes (11):
SET, IL4, IL2RA, IL4R, IL5, THBS1, VTN, IL2RB, LCK, IL2, CD28

Study: PMC2647614
Link: https://pfocr.wikipathways.org/figures/PMC2647614__F2.html
